regulation of cyclin-dependent protein serine/threonine kinase activity (GO:0000079)
Rattus norvegicus, miEAA, GO Annotations indirect mature

microRNAs (8):
rno-miR-34a-5p rno-miR-29a-3p rno-miR-221-3p rno-miR-16-5p rno-miR-26b-5p rno-miR-98-5p rno-miR-322-5p rno-miR-222-3p
